Organism: Homo sapiens
Source: Harmonizome dataset JASPAR Predicted Human Transcription Factor Targets 2025
Set type: transcription factor
Association: target gene-transcription factor associations predicted using known transcription factor binding site motifs
Measurement: association by computational motif search

Genes (2499):
AKAP17A, H4C15, OR4F17, TMEM225B, OR8H2, TTC1, MTO1, CGAS, PPP4R4, RFC3, ZNF430, CRLF2, HTR3E, GMNC, GALNTL5, FCRLB, RB1CC1, RGL4, OR8J3, H2BC4, ITGA10, H3C7, CD160, HTR1F, OR4N5,
CDH19, DSCAM, RPGRIP1, BUB1B-PAK6, SLC26A7, OR5D18, LURAP1L, IQCJ, GLYAT, ABCA10, MSR1, UGT2B10, IFNA16, SPATS2L, SLC39A13-AS1, CYLC1, CLCA1, OR6C3, API5, EIF4EBP2, MRPL37, GIMD1, CD200R1, DRC2, CR2,
ST3GAL4, GSTA5, SLC25A21, PYROXD1, CDC73, OR2G3, FGF12, CD101, BZW1, ADH7, EYS, ASMT, COPS3, FUNDC2, DDI2, SPINT4, PPP1R15A, HTATIP2, OR2L2, ACKR4, KNL1, ANKRD30B, TMLHE, MYOZ2, USH2A,
CXCL9, FPGT-TNNI3K, CA1, DUS2, CFH, SLF1, PDHA2, MLST8, PCDHA2, OR4B1, SSU72L5, CD200R1L, RAB6C, SPDYA, COPS2, ALDH8A1, TRAFD1, ZNF701, TRAPPC3L, CYP2C18, TMPRSS15, NOX3, CPNE2, GARIN1B, LPL,
HTR3B, DRICH1, TRIM49D2, OR2L5, TCEAL1, COBLL1, SNX12, PCDHA9, KMO, OR2T5, PTPRU, GYPE, OR8B12, KRT24, PMF1-BGLAP, OR51L1, LY6S-AS1, SDHAF1, CCDC126, SLC22A10, IL36RN, SPTA1, OR8U1, DEFB112, CRISPLD1,
AKR1E2, CLDN23, CYLC2, MRPS30, IST1, TRIM15, PFKM, USP25, DSPP, KCNMB3, OR8I2, NT5C1B-RDH14, CSNK2A2IP, OR5T2, PKD1L2, RGS1, MBNL2, TLCD3B, KCNJ2, TTC21B, ADGRL2, MNDA, CPA2, ADH1B, OR52J3,
GNAT3, OMG, NPIPA5, OR4C16, DEFB131A, OR8A1, LYZL1, ADH1A, CDKAL1, LRRC69, OR1C1, ZNF614, EFCAB3, PCDHA6, FGF7, HECA, GUCY2D, NOBOX, CAPNS2, OR2L3, AKR1C1, AGTR2, ATF7IP, TFEC, PTPMT1,
OR10G8, PLS1, OR52D1, OR4C45, TMPRSS4, CCDC169-SOHLH2, DHRS9, PGBD1, GABRA1, CFHR4, NPVF, LONP2, OR4P4, PP2D1, OR4K5, CCDC70, ANGPTL3, CLEC17A, EYA4, OR11H7, HEPACAM2, PRR23D2, ANO3, SLC18A1, KIFAP3,
COMMD3-BMI1, OR5D16, PCDHGA7, ULBP2, IFNW1, OR14J1, KLB, IFNA8, NXT2, CPB2, ACSM3, PNKD, OSTN, SELENOP, ITGBL1, RPN2, SPX, GPR52, OR6K3, YY2, CLDN10, BTNL2, ZBBX, MYRFL, PRNP,
OR4K15, ACY1, IFNG, EMB, PLSCR5, INSL5, APOOL, ERICH2, MCTS1, ANK2, ITGB5, THEMIS, F13B, TPD52L1, NFKBIZ, TENT2, OR52K1, OR4C15, OR6N2, ATP6V1G3, COQ10A, OPN3, MMP12, TMEM98, TECTB,
ARL13A, AKR1C4, PLGLB1, H2AC11, TCEAL2, MACC1, IL21, OR8H1, OR1R1, UBN2, AMY2B, SBDS, MAGED2, MEP1A, PCDHGA5, NXPE3, OR56B4, OR51A7, IFNA2, YIPF4, MED21, TTYH2, COPS5, GBA3, LOC100996750,
A4GNT, SPMIP11, COX7A2, CLRN3, GCM1, ODAM, IL33, CCDC81, OR56B1, EVI5, TRO, DEFB131B, POSTN, OTX2, PLA2G4A, OR6C76, ENTREP1, OR10K2, NAALADL2, TSHB, RNF7, KRTAP6-3, CTAGE8, ZNF92, FAM177B,
CLEC2D, TTC36, AFM, OR4K1, NKAPL, SLC5A12, TAAR9, OR52K2, ARRDC3, STS, S1PR1, KRTAP6-2, ZPBP, NBPF19, CEP97, SMIM30, FGB, TDRD7, KCNN4, KLHL6, GOLGA8T, GOLGA8H, SLC26A3, GOLGA8N, SRRM5,
PMEL, OR9I1, TMPRSS11D, CXXC4, C1D, CD163, CIITA, USP43, ASB17, SLC16A9, GBP2, SLC25A46, ANTXR2, PBOV1, OR2AK2, OR4C6, EYA1, HEPH, XCL2, SELENOI, BMPER, KRTAP4-5, ZNF536, PCDHGA3, ZFX,
ZEB2, CDK1, UBQLNL, MBD3L2B, ADCYAP1, PDK4, OR6N1, KRT23, BMP10, SSU72L3, CCR2, HM13, SGK3, KCNH5, NBDY, KRTAP4-3, IFNA7, IFNA14, SNRNP35, EIF2S3B, TRMU, ASB4, OR51F2, ST6GALNAC5, DEFB114,
GKAP1, TRIM51, SOD3, MPZ, GALNTL6, RRH, DEFB134, KCNF1, CFHR3, SLC22A9, C4BPA, OR10C1, TRPA1, ARL4D, AGR3, PELI2, PCDHB14, KRTAP23-1, OR11H1, OR11H12, DMRTA1, SMIM18, GIMAP2, BMP4, LRRN3,
UBE2NL, LIPI, MYH4, DDX60L, TRIM64, RNASEL, CALHM5, IFNA10, ZNF345, GPR22, IMPG1, COMMD3, GTPBP1, TAS2R19, FMC1-LUC7L2, ANXA10, OR2A25, IMPG2, DRC1, NR2F2, RPA3, OR5H1, STAM, XPOT, VAPB,
TMEM52B, CELF5, PCDHGA4, NXF3, PLA1A, SCAND1, OR4F15, NUTM2G, KRT28, ARID1B, SH3BP5, TAS2R10, VEPH1, LALBA, OR9H1, KLRC4-KLRK1, ECSIT, AZIN1, FDCSP, CARHSP1, SLC44A5, FMO4, PCDHA12, TRIM22, KERA,
MYOM1, MMRN1, NFKB2, TMEM212, TOX4, RGS21, OXSM, PDE6H, KANSL1, IFNE, RNASE9, SERPING1, ZSCAN9, WDR26, ABHD5, CASR, SLC40A1, IGFL4, ABCA9, PTPRQ, PATE3, ARID5B, SERPINB10, KLRK1, CACNA1C,
RDH16, JPT1, CEP44, PRORP, JCHAIN, GUCY1A1, SNX24, ZRANB1, DCAF11, AREG, TAF1B, MYZAP, FCRL5, CLCA4, DEFB125, PRDM9, CCDC91, PHC1, LINC02762, CRNKL1, OR14L1, PHF20L1, HTR2B, ZNF778, GLMN,
PRB4, XIRP2, CLCA2, ZC3HAV1, BPNT1, ASB11, PLPPR5, MBOAT4, GPR15, VWA2, NDUFS4, GMNN, TMEM71, IBSP, TMPRSS11E, RNF19A, RGS18, GZMK, CD44, SMUG1, UGT2B4, OR4K2, SASH1, TMPRSS11A, NTM,
PDE7B, STAM2, RD3L, PRPS1L1, P2RY12, FMO3, KDM4F, TAFA2, BRINP2, TMPRSS11F, HRH4, FASLG, MYH13, MAP2K5-DT, ZNF107, NPIPB9, SCN3A, OR2L13, OR6C2, ZNF212, UBE2E3, ABCA6, PLN, NDUFA2, CCDC172,
FAM90A10, FAM90A19, MGME1, OLR1, DOT1L, KAT14, DYNC2LI1, RADX, KLHL41, PLCD4, RPL10L, SMR3B, N4BP1, OR2H2, STRIT1, FAM47E-STBD1, CDH18, OR7D4, PCDHA3, VN1R2, MIOS, IL17F, VPS72, ZBTB40, RAB40A,
ADPRH, TSPAN33, ABCA8, KLHDC1, CXCL10, CUBN, KRTAP2-3, ASB9, CMC4, GOLGA8J, ENTHD1, IFNA13, HAO1, GP2, FBXL15, GOLGA6L22, GOLGA6L25, SAYSD1, PLAAT1, GPR149, REG1A, PARP4, TRIP4, PCLAF, GNG11,
ZNF554, VDAC2, CCDC83, HSFY2, STK4, METTL21C, SOSTDC1, SPMIP7, CTIF, ARSG, FUT2, SLC25A26, TECRL, SUCNR1, RAB18, OR6C6, OR2L8, HCRTR1, POLR3F, DMAC1, DDX53, OR4A5, STOML3, ANKS4B, HLA-DOA,
SULT1C3, RSPH10B2, ATP2C1, GJA9, MTMR2, ASB15, SLC7A13, DPPA2, NPIPB8, DYNLT5, LRRC28, PNLIP, NECAP1, DYTN, KRTAP6-1, CHD1L, ERCC1, HSD17B6, PACRGL, TBX5, MGP, MYO16, OR5AS1, DCAF8L2, CHRM5,
BPIFC, CREB5, PCDHB6, PEX11G, BAAT, BCKDHB, JCAD, IFNA17, PMPCB, UGT2A1, GAPT, RTN4IP1, FRRS1, TMPRSS11B, ECRG4, KRTAP21-3, NUDT15, SUCLA2, TRPC1, TAS2R8, LMO7, OR2A2, TCHHL1, USP18, POLR1A,
CEP41, SLITRK6, STEAP2, OR2T33, GPR141, SLC38A3, MPEG1, SCG5, OOSP4A, BRMS1L, SPATA7, SEMA3A, ZNF251, DTX2, ZNF391, RAB11FIP5, ROS1, CLDN20, RPGRIP1L, ANGPTL1, WDPCP, MUC19, SMLR1, LRRC70, SLCO1B1,
RYR1, MYH10, FAM167A, KPNA5, KRTAP15-1, EPHX4, OR4Q3, GYPB, TAAR1, RAB14, OR52E1, POLR3B, RECK, FBXO28, KRTAP20-4, PCDHGA9, F8, TRPS1, GTPBP8, PCDHGB3, TMEM222, COG4, PTCHD4, CTSV, IFNA21,
MSANTD4, GULP1, KIR2DL4, SLC35F4, CXCR1, FOXC2, NDP, TM6SF1, ADAM15, AMOTL1, ZNF585A, OR8K3, SLC38A11, SRPK2, NPIPB6, KLHL15, CEP290, DGCR6L, KRTAP4-1, LMO3, GCLC, KRT10, OR2M2, AP1AR, MACIR,
OR6F1, LRRC8C-DT, TCTN2, LIPH, MED6, KRTAP9-4, SINHCAF, OR5K4, EXOG, ARID2, TATDN3, VGLL1, INPP4A, SERPINE3, IYD, RAB9B, NFIA, DLC1, RBM27, HJV, VN1R5, OR6K6, UTS2, ZNF705A, OR2M5,
NGLY1, LRRC19, PRDM7, OR4N4, OR4N4C, RTF2, SEPTIN2, TRPC5OS, PRKD1, KRTAP20-1, P2RX2, MGA, LYPD6, KIFC3, LAMP5, SEC24A, SBSPON, ITGA4, ZNF770, THAP6, PM20D2, UGT2A2, TRIM48, OPN5, ZDHHC2,
HAUS6, DNM1L, PROC, CRADD, SCGB2A1, NCOA7, KLRC2, SPINK5, DAB2, SPACA3, OR4C46, PROX2, FKBP7, CHGA, PCNX4, TAS2R39, SLC45A2, SLC39A12, LPA, MRPL47, NDUFB5, JAM3, NDNF, CLDN12, RBM46,
OR6Y1, KIAA0825, OR4K17, FHL5, RXFP2, CSN1S1, RARS1, SYNE2, ZNF208, MRNIP, HSFY1, TRIM39-RPP21, SPINK14, PABPC3, OSTC, TMIGD3, COL28A1, PCDHB5, SRBD1, OR5D14, TRIM55, OR5I1, BCHE, TAF11, TUBAL3,
TCEAL6, RIMS1, PCM1, ARHGAP11B, RAD23A, OR2G6, ARHGEF18, CCDC66, PDE11A, SLC13A2, C1GALT1C1L, LMOD2, CFC1, HTN3, SERPINA2, GPSM2, PIK3CG, IPO5, PITRM1, ZNF22, PLPPR2, PCDHGA1, UBAP1L, SECISBP2L, COX11,
STXBP4, RAPGEF3, GRIA4, SPATA31A1, GOLGA6D, GOLGA6C, GOLGA6B, KRTAP2-2, TSFM, CALHM4, ZNF396, TAS2R7, PAGE2, SNTG1, OR1J2, SSR3, CTAGE15, P2RY10, HAO2, VKORC1L1, SLITRK5, MRRF, ALOX15B, HECTD2, OR6C1,
CLEC4G, UNC13C, VPS25, ST6GALNAC1, OR51T1, LY6G6F, CTXN3, MYL1, CPE, LANCL3, SSB, XAGE5, OR2J1, AASDHPPT, PDPN, KLF7, PGC, BCO1, SLC13A1, KRTAP4-9, RTL1, GPRC6A, KRTAP4-8, CRIM1, APOL3,
EIF3C, ZBED11, RPS6KA6, OOSP4B, OR2D3, LIX1, DENND4C, KRTAP1-3, CELA2B, ZNF257, RERG, TAF2, RNF133, PRKG2, RABGAP1, ZNF426, TLR8, TEX13D, TAAR8, COG6, GRID2, SLC14A2, IFNA1, OR5T1, AGFG2,
OR51Q1, RFPL4A, NASP, SMIM10, RBM10, CST8, CA3, PXDNL, AADAC, SH3YL1, PRR20E, SCPPPQ1, IDO2, OR4F3, THBS1, GAP43, KIF20B, PLCE1, CENPC, SERPINI2, SGPP2, INSIG2, OR10Z1, OR10G3, CAPN1,
GPR34, SORBS2, CNDP2, PPP2R3A, GABRR3, OR4S1, RAB37, KPNA2, DDX20, OR6C74, ZNF160, GALNT14, CARD6, PCDHB3, TPX2, ZAR1, MSTN, STK11IP, H2AC7, SLCO2B1, SLC25A38, PTRH2, SLC22A14, TANK, OOSP2,
LRIT3, ENAM, SUCO, MYPN, TRIM26, KIF5A, ACSS3, POU2AF2, CSDE1, GALNT3, CDC42BPA, PDP2, CYP1B1, MYC, SCML4, CYP4Z1, VSIG2, COX5A, ANAPC16, DCT, ZFY, PPP1CB, TSACC, VCX, GRWD1,
LUM, EHD4, FRMD7, GJA8, CEACAM18, ZNG1B, PIK3C2G, OR2T8, KRTAP25-1, SOD1, PYHIN1, IL20RB, CNEP1R1, OR2T27, PPIG, DIO2, SMARCAD1, CPA5, DLST, ETFRF1, DNAI7, NEIL3, HLA-DQB2, ZNF283, CRYBA1,
CCNDBP1, OR9A4, OTUB2, PXYLP1, RALGPS2, CDC5L, CNOT6, SLC22A8, CAPZA2, ARTN, PKD2L2, NIPAL4, L3MBTL1, NEBL, NCF2, FABP9, MDFI, DNAJC12, MSH5, DAPK1, GRAMD2B, PCDHGB5, THG1L, RNASE11, TJAP1,
RIPOR1, DRD3, ETV5, HOXD11, MSGN1, HORMAD2, OR10A4, CD46, CSAG2, RBM28, FGFBP2, PDE4DIP, OR4A16, ZNF608, ARHGEF26, MAPK6, ZC3H11C, CER1, PALLD, KLK14, IL34, ZDHHC22, DEFB104B, ITGAD, PIR,
OR4Q2, OR13A1, ADGRF1, MOGAT1, TCEAL4, KCTD20, IFNA4, AP4S1, MRPL54, OR10AG1, LRRK2, RPAIN, NYAP2, ATXN7L2, DOP1A, WNT16, HTR3A, MPV17L, LRRC31, TLR4, PAFAH1B3, APOBEC1, APOH, NR5A2, SEC22A,
SERPINA9, CHMP1B, BMPR1A, SPDYE8, GFRAL, CD226, OR8B2, DSG4, TRAM1L1, DDX52, PCSK5, HERC5, GOLGA8B, TTC23, TSPAN6, RBMXL2, TMEM244, CAPN2, BDKRB1, MPG, SLCO1B3, TPBG, BAALC, MRAP, LINC02893,
EXT2, ATP11C, IFNA5, VCX3B, TNIP3, GARIN1A, ADD3, LRRC9, GDI2, EPHA3, SIGLECL1, SLC16A7, PIGT, COL15A1, RPL11, IL12RB2, ZNF2, OR10A5, OR2T12, PYDC2, STK17B, RIOK3, SMU1, PIAS2, FSD2,
SPATA9, SLC9A1, ELK4, MUC15, DMTF1, ZNF85, IFNL1, SH3D19, CCNB2, TRIAP1, MAP3K19, KRTAP20-2, TAS2R3, ZNF248, PCDHGA10, PCDHA8, PPP3CB, FRMD4A, ADAM22, CMC2, KRTAP20-3, OR9G4, GARIN4, PMP2, EIF4H,
HNRNPA1L3, OR8U3, VEGFD, NPPC, BZW2, PCDHAC1, KRTAP7-1, PITPNC1, RPTN, MGAT4C, REM1, USP29, RNF181, CHST7, NHLH2, EP300, ADHFE1, GSX1, GHRHR, CNTN5, GYG1, OR52N4, PHKA1, FFAR4, RPTOR,
RNF169, OR1L8, KLRC1, RNASE7, CAPN7, KIT, MMP13, CDH10, KHNYN, OARD1, SLC25A31, MYH15, CRISP1, KLF9, TIPE3, ARSH, TRUB1, PRRX2, WDR18, FBF1, CD163L1, THOC3, ERC2, HTN1, TOR1AIP1,
TNKS, CLDN18, DDIAS, GSPT2, TGFBR2, FRG2C, PDPK1, ACTN4, KRTAP19-5, COLEC10, ERCC6L, NOX4, TLL1, WFDC11, SSPN, TRAF3IP2, MAGEB5, DUSP21, TCERG1, EBLN2, OR5M1, TBCA, DTD1, EHHADH, OR2I1,
SLC28A2, INHBE, UBE2U, SH3GLB1, CDC42SE2, NNT, FOXO4, NCMAP, PRKAB1, OR10G7, KCNN2, RNASE6, EXOC1, EHD3, CAPN14, ARMH3, PCDHGB4, ECM1, PLA2G1B, CYP4X1, FKBPL, ZNF197, CPHXL, CYP2C19, ZNF226,
DEFA5, SMIM17, ADAMDEC1, PKN2, BPIFB1, DNM3, ICE1, SPINT1, FMN2, ADAM21, COX16, SYNJ2BP, SYNJ2BP-COX16, ABCC11, PCDHGB1, DHX35, PPID, MBD3L5, SLTM, OR2T10, OR2A42, INPPL1, CSF1, FBN2, KRR1,
TAS2R13, OR52B4, SEC24C, ITPRID1, ACTL8, CAVIN4, BDH1, EHF, ARHGEF33, OR10A7, KRTAP5-10, LCE3B, CEP78, TRIM13, PCDHGB6, DNASE1L3, IL37, RFTN2, PDILT, DDX18, MYRIP, OR3A2, IL9, DEFA1B, DEFA1,
CASD1, PCDHA13, CXXC1, RSU1, SAMD13, POLR1E, ITFG1, OR5AR1, AKAP14, OR14A2, OR10J1, GIMAP4, KCNV2, FAAH2, GABRG1, OR2F1, EFCAB8, ADAT1, PRB3, MACROH2A2, SF3B3, IL2RA, OR12D3, CYP2J2, ZNF548,
OR4D2, EIF3F, MGAM, DUSP22, ANKS1A, IGSF5, PCYOX1, OR11H4, MYH8, ZSCAN30, EEF2K, FCGR2B, FCGR2C, CFAP47, PPAN-P2RY11, MIER3, KRTAP9-8, ESD, CACNG8, GNRH2, SCHIP1, SLC9A4, SGCG, ACSL3, PHF24,
PPM1B, TSR2, APBB1IP, NAE1, SERPINB13, TNFRSF19, KATNA1, CLIC1, SHOC2, OR4C3, OR4D10, OLFML1, FOXG1, KCNA2, SPATA16, DEFA3, KIF6, IFIT2, GPR171, SPATA18, GABRA2, TRMT11, SMIM20, SLC15A5, ABCB11,
LIPM, MRLN, PRDX1, IFT27, NPR2, IL9R, CENPF, CLEC6A, OR2T3, SCG2, COMMD4, OR4D11, GUCA1C, IQCJ-SCHIP1, THSD4, CYP4A22, KRT12, OTOGL, DSG3, OR4L1, LRRC2, TTC8, AADACL2, NSF, POLR1B,
JAKMIP2, REXO2, ANKRD37, LUZP2, ZNF99, MMAA, RNF146, OPRM1, ARMCX1, MAGIX, ELMOD1, QRSL1, ASB14, GNG2, EFCAB13, HSD17B4, WTAP, CCDC47, RBM7, GCG, VSTM1, STAP1, SDHA, CCDC127, KRTAP19-6,
ACTR3, DHRS2, CYP3A5, RAB40AL, CEP15, ATG5, TMEM182, SLC67A2, NXF2B, OR51E2, OR51C1, SF3B2, LRRC30, OR2AG1, PGCKA1, ZSCAN16, OR5D3, RNF144B, KIF16B, NLRP2B, ITM2B, BRIP1, IGF2R, ICOS, GTSF1,
ASCL3, PI4KB, CACNB3, PLEKHO2, LRP12, IL26, ZFYVE26, HMHB1, PTP4A1, TCN1, MMP27, METTL18, UFC1, IL6, GET3, YJU2, COPS4, OR4A47, KIF2B, UTP14A, PDE6C, WDR76, FBXL5, OR1L3, CD3E,
OR4K14, MANBAL, OR7C2, FANCD2, DTNA, PAFAH1B1, CSRP1, DNAJC24, DCDC1, EIF4G1, SEC14L3, TXNDC8, CCDC82, JRKL, CLSTN3, SLAIN1, CHIC1, FAM43B, UGT2B28, SPSB2, ANKFN1, ATP6V1E1, ETDC, PHOX2B, NCR3LG1,
OR51B6, ZNF558, MBD3L1, ARHGAP11A-SCG5, DEFB113, CRISP2, GPC6, FLG2, APH1A, OR5K2, NPNT, HEMK2, WFDC10B, PKD1L3, RNLS, TTC14, PWWP3B, CARD8, RPH3A, SDC2, GABRA6, ETAA1, MRPL15, REG4, CDY2A,
SLC34A2, DEFB127, CYTIP, GALNT1, GTF2H2C, CRB1, RNF43, MRPS11, MRPL46, HYAL4, BEST1, ADAD1, TMEM202, REDIC1, PSMA6, CRIPTO3, USP53, SLC24A5, TAS2R16, OR6C75, FBXW10, RNF128, TAAR6, GMEB1, CYP2C9,
IRF2-DT, MAP4K4, MDFIC, UGT1A7, SEC23A, OR4K13, GPR18, BRD3OS, KCNJ13, ACRV1, RAP1B, ACSM1, FAM13B, CMTM1, YKT6, ADNP2, SORBS3, GSDMC, SLC6A16, EPGN, SEPTIN14, ZNF573, BMAL1, TAC1, H3-3A,
DNAAF19, LRTM3, FAM229B, KRTAP1-4, LGSN, H2AP, DCN, ZNF18, POLH, AGFG1, A1CF, FRY, SMIM47, ZSCAN26, OR5AP2, ANKDD1B, STATH, TMEM139, LIFR, CPLANE1, GAD1, GDPD4, ZNF431, RBM43, TMEM177,
PRAMEF33, RGMB, RFPL4AL1, OR8D1, SPZ1, KRTCAP3, LRRC63, HIGD1C, OR12D1, KLF18, DEPTOR, DKK1, ABCC10, SLC22A5, TMEM176B, OR1L1, UBE4B, BCKDK, OR8D2, VPS35L, PLEKHG7, ASDURF, LRP10, SLITRK2, SAMD9L,
BLID, ADGRE5, SLC38A1, TRIM51G, UBASH3A, TRIM6-TRIM34, CHRNA1, JAK2, NREP, CHMP7, LECT2, TRIQK, BLTP3A, LIPJ, PAQR3, CEP162, DEFB107B, GPR65, MYH1, PCDHB13, CDRT4, GSTO2, NR1D2, OR6C68, B3GALT2,
UGT2B7, NEU3, TDRD3, RAVER2, FABP4, ACE2, TAC3, CRISP3, CCDC150, BCL11B, FBXO45, VWC2L, PDE6G, OSBPL1A, TMPRSS2, ZCCHC3, OR10G4, VRK1, CRNN, KCTD6, TOE1, PCDHB8, MEI4, HKDC1, TRHDE,
AKAP1, NDUFAF5, FUBP3, PCDHGA12, PIP5K1A, TNFRSF17, VNN2, NOL6, SYMPK, PIBF1, SLC7A9, NAV3, ZNF546, CFAP300, TNFAIP6, UQCRH, RRAD, TXK, ANKRD36, PRKAR1A, RDM1, CHL1, ZNF518A, RHOBTB3, HVCN1,
CPAMD8, SPACA5, FAM199X, RSPH9, HHLA1, ORM2, ALDH1L1, VN1R1, MARCHF6, PCDHA7, ECM2, GZMH, SPCS3, GARIN2, RPS24, BCS1L, ANKRD42-DT, FKBP14, SLC35A1, BABAM2, MMEL1, MTG1, TEK, CXCR5, BAZ1A,
OR13G1, TEX19, PLAC9, PPP1R16B, OR4D5, CHD7, CTNNB1, MGAT4A, CASQ2, QPCT, SPG11, CCDC169, CRY2, KCNV1, CPHXL2, ITGAX, OR10A2, RBM44, POFUT4, NF1, ANAPC15, CCDC152, GPR88, TBPL1, THNSL1,
ABCB1, UHRF2, SGCD, SNX21, TNNC2, FKBP1C, GNL2, ANKRD53, RCBTB2, BEST3, BORCS7, SNRNP48, ZNF500, OR2B6, PMFBP1, NDUFV2, FMO5, ODF2, SLC39A8, MARCHF9, SNUPN, CYB5R2, ZBTB33, MAPRE2, TARS2,
ACSM6, MBNL1, EIF5B, ZNF66, RSPH14, RAB36, BCO2, MED9, LCE1F, OR14C36, MC2R, PCCB, PVR, UEVLD, MISFA, STON1-GTF2A1L, MRPL48, KRT13, BRPF3, GPR174, OR13C4, RTL9, KCNS1, SCAP, TLR7,
KRT33B, TTC23L, KRTAP13-1, PXT1, BROX, MT1HL1, HACE1, LIN37, UGT1A3, MYH7B, FCRL3, LSG1, NR3C1, BRCC3, CALM1, METTL6, PHLPP1, DYNC1I1, PRKCA, WDR44, SCGB1A1, PSMC1, NKAPD1, SSU72L6, GLRX,
RBM4, GIMAP1, GIMAP1-GIMAP5, PRRG2, C3, HOXA5, NPM2, AAR2, TCP11, IL33R, IL18R1, MORF4L2, NICN1, OR4F29, OR4F16, HBQ1, RNF212B, ACTBL2, ARK2C, PLAAT4, CDC37L1, LIPF, TCP11L2, IRGQ, ANKH,
TIMP4, OR7A5, OR7C1, OR1M1, UTP6, OR5A2, MDM2, PARP15, ZBTB8A, TMEM225, CUL4B, DUSP12, OR4F21, AMBP, PRKAR2B, WNK1, KRTAP21-2, PTPN4, ZNF189, MRPL50, GPR151, SLC39A14, SPATA17, TAS2R42, GNG5,
OR51B4, NYX, GPX2, RBMS3, TMEM41A, PDE8B, CHIA, PCGF1, L3MBTL3, NPBWR1, ZNF587, CLDN11, OR2T1, DYNLT1, SYTL3, C1QB, H1-7, SULF1, NAPG, AKT1, GRHPR, IL23R, TMC3, SLC22A1, OR2AG2,
CAMK4, SEC24B, TMEM150B, DHX38, GRIA1, FAM171B, IKZF3, GHRH, HERC6, OR2B2, SDF2L1, AK5, TRDN, CFAP107, MS4A4E, KRTAP19-2, LY96, TBCEL, DNAAF4, LINC02854, TTI2, DEUP1, RAB11A, IARS2, CPLX4,
CTRC, DDX60, KRTAP4-11, ARG2, PRH2, NLRP6, WDR41, HOOK3, DDX19A, LYPD5, ZRSR2, SMPDL3A, SMCP, MREG, CYP2S1, NOL7, CPLX2, ZNF440, SPATA6L, RASSF7, LMNTD2, CNOT12, OPALIN, EBAG9, ZNF90,
ZNF486, SUN5, DNMBP, RHOH, NTS, MGST1, CPNE9, CFAP206, LMNTD1, OR2K2, PMS1, ALKAL2, VPS13C, COPS9, CARD18, GOSR1, PSKH2, GRXCR1, SLC16A12, HMSD, RAB23, ZNF726, PON1, ZFHX4, SLC47A1,
PZP, ACBD5, GK5, AKAP6, GOLGA8Q, OR5T3, SEC11C, GTPBP2, RTCA, KRTAP3-3, GREM2, VNN1, CHMP2B, KRTAP3-1, INSL4, RALYL, AARS2, CSGALNACT2, OR9G9, DACT1, KRTAP10-7, TFG, LAIR2, SLC15A2, RNF2,
CRACD, SESN2, POLR2K, SEC24D, ENPEP, TMEM51, ARL14EPL, NOAZFP, KRABD2, ELMOD3, OR10S1, GSDMB, MLANA, FDX2, ADGRF4, SFTA2, OR5W2, INTS6L, OR13C9, TIMP1, EFR3A, COQ7, CXCL13, SMPX, ERICH3,
E2F4, CFAP70, OR10H2, CROCC, FBXO38, B3GNT6, ANKRD13A, OR1J1, UBR3, CFHR5, TXLNG, CD1E, RAB33B, PNLIPRP1, DMAC2, LRRC37A3, PLCL1, HOXC12, LYRM9, LACTB2, SCYGR7, VSTM2A, ACLY, RUNX2, ODAD4,
MRPL40, ARHGAP40, ZKSCAN2, OR52P1, NUBP2, ECPAS, CCDC61, VTA1, AMY2A, CPNE8, HLA-DMB, RFLNB, CDC14C, RPRD2, LEMD3, OR2T35, AADAT, CRHBP, POLDIP3, DISP1, CFI, DNAH7, CMTR1, SAP30, GCSAM,
USP20, PLEKHA8, PLCB1, CHP2, ZNF24, IGLL5, RGS20, OR52A5, MCCC2, SLC24A4, NPIPB12, ANKRD54, EIF3L, CDKL1, HTRA1, PCDHGC3, SMARCA2, SS18L2, RPL39L, RPA4, TMEM178A, RNFT1, PEX39, MCM3AP, SLC9A9,
RAB30, GSTM4, TAF15, PRAMEF1, KDM3A, DTWD2, GCNT3, SAMSN1, IL3, SLC27A1, QTRT2, PCDHB16, ZNF705G, COG2, SCGB1D1, PLSCR3, ZFAND2B, DEFB126, NAMPT, NECTIN3, SIN3B, SEPTIN8, OR5B3, ZFAND6, MFN1,
ERVV-2, BLOC1S6, GLCCI1, FGFBP1, SP140, IL17RD, EMCN, UBE4A, LMBRD1, ABCG1, DYNLT2B, ZNF676, WASF3, FAM151B, BIRC5, MTRF1L, FAM174B, TPH2, RPS3, CRLS1, SPIB, RHOXF2, GFRA1, KIF3B, DYSF,
EXOC4, SPATA25, SPATA21, PLS3, OR5AC2, SPATS2, MAGED1, SMPD2, DLEC1, OR2AP1, CLEC18B, RHOD, NCKAP5, CBLN2, TNP2, TBL1X, GOLGA6L9, BEX3, ZSCAN32, TXNDC9, PLIN2, GLT6D1, KLHL38, OR5B12, HACD3,
HADHB, KDM4A, SLMAP, SLC6A7, ZBED8, DCLRE1B, PIAS1, GRM3, CA13, PPIA, RBMY1D, CHAC1, H2AC4, KRTAP5-11, TAF1, TRAT1, FIP1L1, LGALS16, UCN3, OR8K1, SLC2A2, TF, ARMCX3, NRIP3, MKRN3,
PKLR, KCNH7, FAM3D, ADO, CDC14A, IRAG2, SKAP2, LDHB, RMDN2, KLHL5, POU6F2, TRIM59, ACTL7A, BTN3A2, ATP5MC3, ITM2C, PROSER2, SNX9, OSR2, IGF1, TNFSF13B, PPP1R42, CNTF, DRC8, ANKRD49,
MRE11, THSD1, CD83, ZNF879, LYRM7, PDK2, OR11H6, ZNF451, MCU, ATXN7L3B, DNAJC18, OR14K1, CLRN1, APOC3, GALNT5, FAM170B, SOX17, NOTCH2, TBR1, FBXW12, OBSCN, MNS1, PGLYRP2, TEX101, SMCO3,
SCARA3, DDX46, HABP2, UQCC3, XRN2, SWT1, TRIM2, SEMG1, OIT3, ZFP62, CFAP74, IMPACT, ADAMTS19, DGKB, GPR183, LRRTM3, SPRY3, PCED1B, AGA, RNF215, PCDHA4, OS9, PTCD3, URAD, ITPRIPL1,
OR52I1, ZNF765, ORAI1, CHAF1B, TXNDC15, GLB1L3, FAM78A, ZC2HC1B, OR5L1, OR8G3, NDEL1, ARF1, MMP8, LGALS9C, SEMA3C, RAG2, PRRG4, ADAM20, EXOSC3, PRAMEF2, MAPKAPK2, NR2F1, CEPT1, OR11L1, NAA40,
MNT, HDAC2, CASP5, KCNU1, ST6GALNAC3, H1-4, IL22RA2, LIPN, ZC3HC1, ITGB1, CCL8, PARP1, DEFB128, AGR2, CLPSL2, SPINK1, IAH1, KRTAP1-1, SMIM23, MSRB2, MYH2, SGCA, SPARCL1, ZNF664, FCAR,
CYSLTR1, OR52A1, UGT3A1, GLRX5, FNBP1L, MRPL36, OR5H6, ARHGAP33, ZNF35, NOMO3, NOMO1, CRYAB, FATE1, TMEM72, CES5A, GLRX2, LY6G6F-LY6G6D, ANTXRL, CCDC192, TAX1BP1, FETUB, ZFP1, DEFB106A, PSMA7, SEMA6A,
DYNAP, OLIG1, ZFP14, MAP3K13, AQP8, PRIM2, EZHIP, OR4M2B, RBL1, GDAP1L1, DUSP19, PLEKHA5, PPARGC1A, EXO5, ITGA2B, ATL1, RNF103-CHMP3, PLK1, LYZL4, PADI6, B3GAT3, CYP3A43, AOC1, CASP8, REP15,
RNF180, SPMIP10, ZC3H14, UBE2V2, FGL2, INPP1, OR5J2, ABCE1, HOXC6, HELT, FTO, RGPD8, TLR1, TLR6, SGCZ, TRIML2, B4GALNT2, NEDD1, DHX36, ANXA1, NCAM1, MYT1L, KCNJ8, NAT9, SLC38A12,
MFSD6, ZSWIM2, NUP205, CCL18, ACSS2, GNL3L, AS3MT, DLL1, PHACTR1, CLEC7A, RNF114, OR4D6, MRPL30, MPHOSPH6, NUP42, MRAS, DNAJB6, SLC25A48, GARIN6, SPOCK3, OR52I2, SLC6A2, PCDHGB2, OR7E24, PTS,
ADH1C, TMEM9, ATP5PB, SRPRB, BCAS2, PRKDC, MCM4, SPINK13, LDHA, YEATS4, SEM1, CD84, OR6A2, CCL26, STARD3NL, SLAMF7, OR6C65, OR1K1, GPATCH2L, FKTN, SLC25A4, TMX1, GBA1, DMRTB1

Gene list: POU4F2
POU class 4 homeobox 2. The protein encoded by this gene is a member of the POU-domain transcription factor family and may be involved in maintaining visual system neurons in the retina. The level of the encoded protein is also elevated in a majority of breast cancers, resulting in accelerated tumor growth. [provided by RefSeq, Sep 2011] (NCBI Entrez Gene Database, 5458)
Link: https://ncbi.nlm.nih.gov/gene/5458
